Organism: Caenorhabditis elegans
Source: WormEnrichr library Coexpression Predicted GO Molecular Function 2018
Set type: genes predicted for the term from their co-expression with genes already linked to it

Genes (175):
abhd-3.2, abt-4, AC3.5, ace-2, acl-7, acox-1.4, alh-12, alh-5, alh-6, alh-7, alh-9, amt-1, amt-4, apy-1, aqp-7, argn-1, asb-2, avr-15, B0303.11, B0395.3, bar-1, bcmo-2, best-14, best-17, best-5,
C04E12.4, C04E12.5, C17B7.5, C26B9.5, C31H5.6, cah-4, catp-3, ceeh-1, ceeh-2, cest-26, cpna-1, cpz-2, csq-1, ctsa-1.1, ctsa-1.2, ctsa-2, ctsa-3.1, cyp-33C3, cyp-33C7, cyp-33C9, cyp-33E1, cyp-33E2, cyp-34A5, cyp-34A8, daf-12,
dhcr-24, dhs-3, dlk-1, dpyd-1, ech-5, elo-2, elo-6, eppl-1, exc-15, F11F1.1, F19C7.4, F22E12.1, F32H5.1, F35C8.5, F35F10.1, F56F10.1, fard-1, fshr-1, gba-1, gcp-2.1, gcst-1, gem-1, ges-1, glc-1, gldc-1,
glna-1, glna-2, glt-1, gob-1, got-1.2, gpa-12, gst-36, gta-1, H03A11.2, haao-1, haf-4, haf-9, him-4, hmit-1.3, inx-16, ipgm-1, itr-1, K02F3.2, K07E3.4, K12H4.7, kcc-2, kin-15, kin-16, kin-30, klo-1,
kmo-1, lgc-32, lin-18, mbl-1, mca-2, mct-3, mct-4, mgl-2, mrp-1, mrp-3, msi-1, nep-2, nhx-3, nkb-3, oatr-1, old-1, pbo-4, pcp-1, pcp-2, pcp-3, pcp-4, pgp-10, pgp-11, pgp-12, pgp-3,
pmt-1, pmt-2, prdh-1, prk-1, pyk-2, R02F2.8, R07E3.1, R08F11.1, R09F10.1, rhr-1, slc-36.2, slc-36.5, sma-10, spl-1, spl-3, srp-6, sulp-2, sulp-7, T16G12.1, tba-8, tdo-2, tps-1, tps-2, trak-1, twk-33,
twk-34, txt-11, ugt-12, ugt-17, ugt-2, ugt-41, ugt-42, ugt-58, ugt-66, vglu-3, vha-11, vha-5, vha-6, Y105C5A.24, Y16B4A.2, Y32F6A.4, Y32F6A.5, Y47G6A.5, Y4C6B.2, Y70G10A.3, Y7A5A.1, Y9C9A.16, zipt-2.1, zipt-2.2, zmp-3

Set: peptide-N4-(N-acetyl-beta-glucosaminyl)asparagine amidase activity (GO:0000224)
